microRNA set: GCAGGAG
Species: Homo sapiens
Database: miEAA, miRBase Seed family mature

microRNAs (1):
hsa-miR-4722-5p
